# mastocytosis

Organism: Homo sapiens
Source: Harmonizome dataset DISEASES Text-mining Gene-Disease Association Evidence Scores
Set type: disease
Association: gene-disease associations from automated text-mining of biomedical literature
Measurement: association by text-mining

OMIM mapping confirmed by DO. [LS]. (Human Disease Ontology, DOID_350)

Genes (357):
KIT, ZNF185, CMA1, FIP1L1, KITLG, PDGFRA, HDC, VIT, GCNT4, GCNT1, TET2, GCNT2, TPH1, ISM1, CHIC2, IL2, SMPD1, PDGFRB, PTGDS, CD63, FGFR1, IL9, CD34, SNHG12, JAK2,
MMP10, GFUS, THY1, CTRL, IFNA2, TAC1, FBXO31, GMCL1, IL4, MEI1, CD4, CPA3, LYN, HLA-B, STAT6, FBXO21, STK16, IL3RA, NDST3, AKT1, MTSS1, CD69, NDST1, ASXL1, STING1,
MPO, RBSN, NGF, NDST2, CLTCL1, HS3ST1, CD68, GPR65, GLCE, PLA2G2D, LYZ, IFNA1, IL3, SERPINC1, SRSF2, STAT3, TNF, GAB2, DESI2, PSMC3IP, MITF, TGFB1, RASGRP4, PSMC5, PSMC4,
PTPN11, ALPG, ALPP, ALPL, PLA2G1B, NPS, PRKG2, CTSC, EPGN, CD300A, IKBKG, RIN3, PRF1, GAST, VAV1, CBL, PLA2G4A, PTGIR, UBE2B, CTSG, PDLIM2, POSTN, CD276, SST, ETV6,
CD9, FN1, SPO11, IL31, TRIO, TNP1, PDCL2, FUT4, RNASE3, NDUFC2, F2R, BCL2L1, CALCA, IL5, TNFRSF8, CD44, CPA4, ENPP3, DHDH, C5AR1, KNG1, TPP2, SERPINB9, IL13, CLC,
CD40, CSF2, SIGLEC8, DSG4, FLT3, H2AC20, H2AC19, H2AC18, GNLY, CASP3, CD79A, MIXL1, VIP, PPP2R2A, PLA2G2A, EPX, CD84, SETBP1, U2AF1, CD2, FCER1A, UCKL1, TNFSF9, CD58, TYR,
UCK1, GZMH, CCDC34, CSHL1, CD52, NTS, HRH2, SRC, CCKAR, ICAM1, CCL11, RUNX1, TYRO3, PGM1, MVD, RBPJ, ABL1, PIK3R2, UCK2, CAPN1, WRNIP1, HDLBP, BIN2, STK3, PPP2R1A,
PSMD4, TP53, GZMB, CLEC11A, RET, TRAC, ASMT, HAVCR1, RAC2, HRAS, TSPO, CCNC, OSM, MYO1G, RUNX1T1, HAL, IL6, CCKBR, IL2RA, CD28, CTLA4, LAT, SGPL1, PTBP2, IL4R,
DMRT1, ATP6V0A1, FCGR1A, RASGRP1, PGF, SLC17A5, PDYN, FOXF1, MSRA, SLC18A2, ACP3, BTK, CD177, ACO1, LPO, CD33, STK26, CD86, PNMA2, IL27RA, PLCG2, MTOR, CD59, PTPRC, NT5E,
IGBP1, SRGN, ITGAM, FASLG, MUC4, SCD, SPN, PALLD, CD80, CRHR1, AOC3, CTCFL, MT2A, CD72, SLAMF1, HOXB13, SEMG1, DHPS, PPARGC1B, PTBP1, PROP1, CBFA2T3, AGA, NPHS2, ASAH1,
PCSK6, SERPINB6, NLRP12, MED28, SMPD2, ATN1, KCNN4, HTN3, TIE1, DECR1, TERF1, GPR162, ATP11A, UBE2H, CASP8, MLXIPL, EZH2, IDH1, NPM1, ATM, ECE1, PRSS21, S1PR1, CILK1, PSMC6,
FCER2, AXIN2, RICTOR, ENG, HAND1, SNRNP70, GAPDH, LAX1, SERPINB1, ANPEP, TPMT, BCL2L11, GADD45A, GLS, PGRMC1, FURIN, MGAM, PLK2, CLU, FLAD1, MYH11, TMBIM4, NOX4, NLRP3, CDH5,
HSD17B10, BAGE2, TNFSF8, SCGB1A1, IL6R, FCGRT, CADM1, MIA, GSTM2, GRB2, TMPO, ANK1, ERAS, CD5, HPSE, DDC, SERPING1, SERPINA5, MSR1, CD6, CD163, HHAT, HEXD, CALM3, CALM2,
ITK, CALM1, ANXA5, NPHS1, GJA4, BMP2, GLS2, NAGA, MBTPS1, QDPR, PTGER4, DNAH8, S100A9, CYSLTR2, AHCY, ICAM2, F12, TGFB2, SIRPA, BTC, CBS, IFNG, TFAP2A, CYP2E1, UBA52,
PTGDR, PLG, FADS2, CD48, CD200, BANF1, AMY2A
